Organism: Caenorhabditis elegans
Source: Alliance of Genome Resources disease annotations
Evidence codes: IEA electronic annotation

Associated genes (1):
- hcp-6 (Condensin-2 complex subunit hcp-6): implicated via orthology, IEA based on NCAPD3 (Hsa)

Disease: primary autosomal recessive microcephaly 22
A primary autosomal recessive microcephaly that has material basis in homozygous or compound heterozygous mutation in the NCAPD3 gene on chromosome 11q25.
Identifier: DOID:0051033
Synonyms: MCPH22
Parent terms: is a autosomal recessive primary microcephaly
